Gene set: presumptive endoderm
Species: Danio rerio
Database: FishEnrichr library Phenotype GeneRIF Predicted zscore
Set type: genes predicted for the term from their co-expression with genes already linked to it

Genes (110):
- actl6a (actin like 6A)
- acvr2ba (activin A receptor type 2Ba)
- akap12b (A-kinase anchoring protein 12b)
- apela (apelin receptor early endogenous ligand)
- arf1 (ARF GTPase 1)
- arf5 (ADP-ribosylation factor 5)
- asb11 (ankyrin repeat and SOCS box containing 11)
- atp2b1a (ATPase plasma membrane Ca2+ transporting 1a)
- aurka (aurora kinase A)
- bmp2b (bone morphogenetic protein 2b)
- bmp7a (bone morphogenetic protein 7a)
- bms1 (BMS1 ribosome biogenesis factor)
- brd2a (bromodomain containing 2a)
- ccnd1 (cyclin D1)
- cdc25b (cell division cycle 25B)
- cdc6 (cell division cycle 6 homolog (S. cerevisiae))
- cdk2 (cyclin dependent kinase 2)
- cdt1 (chromatin licensing and DNA replication factor 1)
- cfdp1 (chromatin remodeling protein CFDP1)
- chd7 (chromodomain helicase DNA binding protein 7)
- cnot8 (CCR4-NOT transcription complex, subunit 8)
- ctcf (CCCTC-binding factor (zinc finger protein))
- ctnna1 (catenin alpha 1)
- ctnnb2 (catenin, beta 2)
- cxcr4a (C-X-C motif chemokine receptor 4a)
- cyp26a1 (cytochrome P450 family 26 subfamily A member 1)
- ddx27 (DEAD-box helicase 27)
- ddx39ab (DExD-box helicase 39Ab)
- desi2 (desumoylating isopeptidase 2)
- dhx16 (DEAH-box helicase 16)
- dkc1 (dyskerin pseudouridine synthase 1)
- dtl (denticleless E3 ubiquitin protein ligase adapter)
- dvl2 (dishevelled segment polarity protein 2)
- elavl1a (ELAV like RNA binding protein 1a)
- esco2 (establishment of sister chromatid cohesion N-acetyltransferase 2)
- etv4 (ETS variant transcription factor 4)
- eve1 (even-skipped-like1)
- ezh2 (enhancer of zeste 2 polycomb repressive complex 2 subunit)
- fbl (fibrillarin rRNA 2'-O-methyltransferase)
- foxi1 (forkhead box i1)
- fzd7b (frizzled class receptor 7b)
- gdf3 (growth differentiation factor 3)
- gpc4 (glypican 4)
- gsc (goosecoid)
- gspt1l (G1 to S phase transition 1, like)
- hcfc1a (host cell factor C1a)
- hdac1 (histone deacetylase 1)
- her1 (hairy-related 1)
- her5 (hairy-related 5)
- her7 (hairy and enhancer of split related-7)
- hes6 (hes family bHLH transcription factor 6)
- id1 (inhibitor of DNA binding 1, HLH protein)
- kri1 (KRI1 homolog)
- mapk14a (mitogen-activated protein kinase 14a)
- med24 (mediator complex subunit 24)
- med27 (mediator complex subunit 27)
- metap2b (methionyl aminopeptidase 2b)
- mtrex (Mtr4 exosome RNA helicase)
- mych (myelocytomatosis oncogene homolog)
- nanog (nanog homeobox)
- ncapd2 (non-SMC condensin I complex, subunit D2)
- ncaph (non-SMC condensin I complex, subunit H)
- nipblb (NIPBL cohesin loading factor b)
- nop10 (NOP10 ribonucleoprotein homolog (yeast))
- nucleolin (nucleolin multifunctional protein)
- panx1a (pannexin 1a)
- pnn (pinin, desmosome associated protein)
- porcnl (porcupine O-acyltransferase like)
- pou5f3 (POU domain, class 5, transcription factor 3)
- prim1 (DNA primase subunit 1)
- pwp2h (PWP2 small subunit processome component)
- rac1a (Rac family small GTPase 1a)
- racgap1 (Rac GTPase activating protein 1)
- rad21a (RAD21 cohesin complex component a)
- rarab (retinoic acid receptor, alpha b)
- rbmx (RNA binding motif protein X-linked)
- ror2 (receptor tyrosine kinase-like orphan receptor 2)
- rrm2 (ribonucleotide reductase M2 polypeptide)
- ruvbl1 (RuvB-like AAA ATPase 1)
- ryk (receptor like tyrosine kinase)
- sae1 (SUMO1 activating enzyme subunit 1)
- sall4 (spalt-like transcription factor 4)
- sfrp1a (secreted frizzled-related protein 1a)
- slc43a1a (solute carrier family 43 member 1a)
- smad5 (SMAD family member 5)
- smarca4a (SWI/SNF related BAF chromatin remodeling complex subunit ATPase 4a)
- smarcc1a (SWI/SNF related BAF chromatin remodeling complex subunit C1a)
- smo (smoothened, frizzled class receptor)
- snai1a (snail family zinc finger 1a)
- snu13b (SNU13 homolog, small nuclear ribonucleoprotein b (U4/U6.U5))
- snw1 (SNW domain containing 1)
- sox11a (SRY-box transcription factor 11a)
- sox11b (SRY-box transcription factor 11b)
- sox3 (SRY-box transcription factor 3)
- sp1 (sp1 transcription factor)
- ssrp1a (structure specific recognition protein 1a)
- stm (starmaker)
- tbx16 (T-box transcription factor 16)
- tbxta (T-box transcription factor Ta)
- tdgf1 (teratocarcinoma-derived growth factor 1)
- tp53 (tumor protein p53)
- ttk (ttk protein kinase)
- uhrf1 (ubiquitin-like with PHD and ring finger domains 1)
- unga (uracil DNA glycosylase a)
- vangl2 (VANGL planar cell polarity protein 2)
- vgll4l (vestigial like 4 like)
- vox (ventral homeobox)
- vrtn (vertebrae development associated)
- wdr43 (WD repeat domain 43)
- wnt11 (wingless-type MMTV integration site family, member 11)
